Organism: Rattus norvegicus
Source: Rat Genome Database disease ontology annotations
Evidence codes: ISO sequence orthology

Genes annotated directly (1):
- Cacna1g (calcium voltage-gated channel subunit alpha1 G): ISO from OMIM; ISO from ClinVar PMID:25741868

Disease: Spinocerebellar Ataxia 42, Early-Onset, Severe, with Neurodevelopmental Deficits
Identifier: DOID:9009231
Synonyms: early-onset severe spinocerebellar ataxia-42 with neurodevelopmental deficits; SCA42ND
Parent terms: is a autosomal dominant cerebellar ataxia
